microRNA set: hair cycle process (GO:0022405)
Species: Rattus norvegicus
Database: miEAA, GO Annotations indirect mature

microRNAs (1):
rno-miR-200a-3p
